microtubule cytoskeleton organization
Homo sapiens, miEAA, miRPathDB GO Biological process mature

microRNAs (18):
- hsa-miR-149-5p
- hsa-miR-153-3p
- hsa-miR-16-5p
- hsa-miR-17-5p
- hsa-miR-181a-5p
- hsa-miR-186-5p
- hsa-miR-192-5p
- hsa-miR-193b-3p
- hsa-miR-215-5p
- hsa-miR-222-3p
- hsa-miR-26a-5p
- hsa-miR-519a-3p
- hsa-miR-519b-3p
- hsa-miR-519c-3p
- hsa-miR-524-5p
- hsa-miR-615-3p
- hsa-miR-92a-3p
- hsa-miR-99b-3p
